# immature eye

Organism: Danio rerio
Source: ZFIN single-gene phenotypes, by affected structure or process
Aspect: zebrafish anatomy

Multi-tissue structure that consists of the structures that develop into the retina and lens.

Genes whose perturbation gives this phenotype (17):
- ccnb1 (cyclin B1): (decreased size) ccnb1<tu21/tu21> ZDB-PUB-190402-8
- cnbpa (CCHC-type zinc finger, nucleic acid binding protein a): (decreased amount) WT + MO2-cnbpa ZDB-PUB-130610-67
- dzip1 (DAZ interacting zinc finger protein 1): (absent) dzip1<ts294e/ts294e>; hsc5Tg ZDB-PUB-220315-33; (ventral region decreased amount) dzip1<ts294e/ts294e> ZDB-PUB-220315-33
- ndr2 (nodal-related 2): (decreased amount) ndr2<unspecified/unspecified> ZDB-PUB-011031-4; (malformed) ndr2<unspecified/unspecified> ZDB-PUB-011031-4
- popdc1 (popeye domain cAMP effector 1): (decreased size) WT + MO2-popdc1 ZDB-PUB-121010-19; (decreased size) WT + MO1-popdc1 ZDB-PUB-121010-19
- prl (prolactin): (apoptotic) WT + MO1-prl ZDB-PUB-081203-14
- ptch2 (patched 2): (increased amount) ptch2<tc294z/tc294z>; z205Tg; z206Tg ZDB-PUB-181020-5; (increased distribution) ptch2<tc294z/tc294z>; z205Tg; z206Tg ZDB-PUB-181020-5
- rpgrip1l (RPGRIP1 like): (decreased size) WT + MO1-rpgrip1l ZDB-PUB-100105-2
- rtn4a (reticulon 4a): (decreased size) WT + MO11-rtn4a + MO14-rtn4a + MO9-rtn4a ZDB-PUB-140513-98
- rtn4b (reticulon 4b): (decreased size) WT + MO1-rtn4b ZDB-PUB-140513-98; (decreased size) WT + MO2-rtn4b ZDB-PUB-140513-98
- sat: (degenerate) sat<m465/m465> (AB) ZDB-PUB-970210-18
- tbx16 (T-box transcription factor 16): (decreased amount) tbx16<b104/b104> ZDB-PUB-100929-5
- tbx5a (T-box transcription factor 5a): (absent) AB + MO2-tbx5a ZDB-PUB-181212-15; (increased amount) AB + MO2-tbx5a ZDB-PUB-181212-15; (decreased amount) AB + MO2-tbx5a ZDB-PUB-181212-15
- tbx5b (T-box transcription factor 5b): (decreased amount) AB + MO1-tbx5b ZDB-PUB-181212-15; (increased amount) AB + MO1-tbx5b ZDB-PUB-181212-15; (decreased distribution) AB + MO1-tbx5b ZDB-PUB-181212-15
- tdgf1 (teratocarcinoma-derived growth factor 1): (malformed) tdgf1<unspecified/unspecified> ZDB-PUB-011031-4; (decreased amount) tdgf1<unspecified/unspecified> ZDB-PUB-011031-4
- ttpa (tocopherol (alpha) transfer protein): (morphology) WT + MO1-ttpa ZDB-PUB-121030-15
- ubr3 (ubiquitin protein ligase E3 component n-recognin 3): (decreased amount) ubr3<b1250/+>; ubr3<b1251/+> ZDB-PUB-160520-3

Further genes annotated to more specific terms (112):
adamts16 aldh7a1 ank3a aph1b arl6ip1 atxn7 aus axin1 banp bcl6aa bmp2b bmpr1ba bmpr1bb cdh2 cdon cetn4 chsy1 crb2a cyp1b1 cyp26b1 dnaaf11 eftud2 emx2 epha2b esf1
fat1a fbxo5 fgf19 fgf8a fgfr4 flcn flrt2 foxc1a foxd3 foxg1a fzd5 fzd8a gata3 gdf3 gdf6a hars hdac1 hdac8 hif1ab hmx1 hspa8 lama1 lamb1a lmo2 lmo4la
lrrk2 mab21l2 mcm2 meis1b mib1 mif mipb msk neurod4 nop58 nr0b1 nr2f1a ntn1a obscnb ofd1 olfm1a paf1 pafah1b1b pals1a pax2a pax6b pcdh10a pcdh19 pdgfab pdgfra
pitx2 plxna1a plxna2 pnocb prr7 psen1 psenen rab18b rarga rax rb1cc1 rerea rnf152 sema6a sema6ca slbp slc16a2 smad6b smoc1 sox2 stra6 supt5h tbx2b tcf12 tcf7l1a
tfap2a tln1 traf4a utp4 vsx2 wdr12 wrap73 yap1 zic1 zic2a znf503 znf703

Identifier: ZFA:0001678
Parent terms: is a multi-tissue structure
Child terms with annotated genes: optic vesicle (25); lens placode (2); optic cup (92); solid lens vesicle (10); superior ocular sulcus (2)
